Relations of Homo sapiens SAXO2 in curated interaction databases, through Pathway Commons

SAXO2 interacts with FBXO17 (IntAct/BioGRID) [PMID 32296183]; FHL2 (IntAct/BioGRID) [PMID 32296183].